TAF1 (TATA-box binding protein associated factor 1)
Homo sapiens, ChIP-Atlas target genes

Method: ChIP-seq peaks within 1 kb of the transcription start site, averaged over public experiments; at most 1,000 genes are listed

Genes ranked by mean peak score (1000):
TAF5 MCU TANK RPLP1 ZSWIM6 PBLD HNRNPH3 LRP6 RPL31 ANP32E RPL28 TSC1 GFI1B TAF6 CNPY4 MNAT1 RPS6 MOCS3 DPM1 MRPS10 KDM2A FUS SAR1B CDC25C FAM53C
PLAG1 CHCHD7 TMBIM6 ITPR1 CTNNB1 TSNAXIP1 RANBP10 RPS7 MRPL39 RPL11 KAT6A RPS3 NELFA ZNF124 PPP1R8 MRPL1 NDUFAF1 RPL37A NSFL1C MYLIP STK17B BTG1 PSMD8 COQ9 CIAPIN1
DCAKD NABP1 RPL6 SRSF7 NXF1 CALM2 SLC1A5 NMT1 HSP90AB1 EEF2 NSRP1 ZNFX1 CALM1 RPL8 AP3S1 POLR2J3 ZKSCAN1 CCNC SLC3A2 RPS10-NUDT3 RPS10 NUFIP2 RPL10A H2AX VPS25
MTF2 CCNL1 RPL38 EIF4A2 NOCT APLP2 RPL13A BMS1 GTF2B DDX39B NDUFB1 CPSF2 RPL29 C9orf85 ABHD17B DOHH RPSA EEF1G RPS28 NDUFA7 NR1H3 ACP2 H4C12 RPLP0 SEC62
TRA2B KRR1 ATP5F1B IER5 RPL7A MED22 EIF2D SUGCT MPLKIP RPL17-C18orf32 RPL17 SUB1 RPL12 LRSAM1 ATP5MF-PTCD1 ATP5MF GPN1 CCDC121 ACSL3 GADD45B MITD1 ZMAT2 PCIF1 TZMP1 GTF3C3
ZBTB4 POLR2A MAPK6 NKIRAS1 EMSY TIMM22 UBE3B FBXO21 RPL15 ID2 TATDN3 NSL1 MCL1 RPS26 NOM1 POLR2C H4C11 PRDX1 TMEM242 LRRC37A3 MRPL58 MMADHC AFF1 TOPORS OAZ1
RPS15 PCF11 RPS16 KANSL2 RPL13 UBA3 RPS8 RPL5 RRP15 GADD45A RPL26 TUBB4B AZIN1 TRAF7 OGA RPL36 RELB TSPAN10 NPLOC4 USP21 GOSR1 H3-3B SLC30A6 FOXJ3 EEF1AKMT4-ECE2
EEF1AKMT4 ALG3 DDX5 ZSWIM7 TTC19 HEXIM2 ATXN7L2 CCDC59 MRFAP1 PPP4R3A RETSAT SF3B3 COG4 XPO5 POLH CYCS INTS6 DBT AMD1 NDUFS4 NHERF1 MED4 SLC71A1 TOB1 RPS2
SNRPB RANBP3 TXNDC15 TM2D1 DDX6 TAB1 DDX50 TIPARP RPS11 RPS27 CPEB4 NDUFS2 TAX1BP3 EMC6 RBM34 TFRC TRIP4 RABEP1 RPL35 ARPC5L EIF3A MAML1 EEF1A1 RPS19 MTRNR2L2
POR GTF3C5 PMPCA ENTR1 CARD8 SRSF2 MFSD11 SF3B5 COMMD1 PTEN KLLN KRABD5 AGPAT4 PLEKHM3 HBS1L AP3S2 KCTD5 PTCD3 POLR1A MATR3 PSMA2 MRPL32 NRDC RPTOR RACK1
DDX1 NUP54 ACTR8 NET1 ASH1L NPM1 HEXIM1 ZBTB37 RPS3A NDUFS3 KBTBD4 MRPS24 UBB TRUB1 PSMB6 RPL37 NME1-NME2 NME1 GTF2H3 EIF2B1 PTDSS1 MTERF3 SNRNP70 PSMC3 ZC3HC1
GPHRA PKM RPS12 UTP11 WDR47 RCC1 SLTM MRPL16 HNRNPA0 PSMD5 RBM14-RBM4 RBM14 INTS5 ACTR3 RPL18A BRIX1 CCT4 RPL22L1 DCAF8 CHEK1 SAP18 TAF15 COX5B RINT1 WSB1
RPL24 DDX47 RPS24 GALNT10 FEM1C AGK UBIAD1 TRA2A HNRNPC HIF1A HMGCL ZWILCH RPL4 RPS14 MRPL21 IGHMBP2 SLIRP ALKBH1 HAPSTR1 ETAA1 ZFAND5 CITED2 NDUFC2-KCTD14 NDUFC2 CSRNP2
NDUFA12 SCFD1 RPS15A PABPC1 MAP1LC3B FBXO31 ARL4A MIA3 MBTPS2 NACA PRRG2 NOSIP TNPO3 ATF3 RNF34 C21orf91 TNPO1 CWF19L2 H4C15 H4C14 ZNF770 TJAP1 GPATCH3 COX10 ZSWIM1
RPS27A CLHC1 DNAJA3 POLR2J2 PCNA NOL7 FAM204A MRPS18B GPHRB WARS2 RPL32 ZC3H6 TEFM JUN RPL3 PIK3R3 PRADC1 CCT7 TRDMT1 TMEM41A LRPAP1 RAD23A SBNO2 DIABLO MYH7B
GSS HYCC1 H2BC17 H2AC17 ATF4 RPL7 RDH10 UQCC2 ATAD2 SPHK2 RPL18 MAN2C1 SEC13 TAF3 AQR LUZP1 CSNK1G3 LEMD3 POLR2J ATP6V1B2 TBCCD1 COPS4 MTRNR2L8 FXR1 RPL34
PTPN1 RPL23A NUCLEOLIN CORO1C SNX1 RAD54L2 TM9SF4 XRRA1 SPCS2 VCPKMT CSKMT C11orf98 SUPT7L SLC4A1AP GANAB ZCCHC3 NOL11 DNAJC25-GNG10 DNAJC25 C8orf33 SEPTIN7 UBE2L3 NUP188 DOLK EXOSC2
CLTC MYO9B HAUS8 DPY19L4 CCDC88A WDR82 ACIN1 DNTTIP2 PUM3 WDR4 NKIRAS2 ZNF784 PTAR1 TIMM50 PEX3 ADAT2 SLC25A3 MRPL20 TAF12 PAF1 VAMP1 PBRM1 GNL3 MRPS7 GGA3
GNAI2 C19orf48P BZW2 ANKMY2 DNAJC7 SF3A3 FOS AARS2 NOL10 RPL9 LIAS CNNM2 ZCCHC4 XTBD1 TARDBP UBE2S MYL12A TOB2 EHD1 TAF1D BKGD TMA16 TTC17 AAR2 MRPL35
DYNLL1 ALG1 PFDN5 BCL2L11 RPS29 IMMP1L ELP4 NOP58 ST7L CAPZA1 USP40 PPP1CC RPS27L CCT2 HNRNPA2B1 CBX3 HNRNPM POFUT1 PLAGL2 SNRPD1 RPS23 ATP6AP1L WDR48 SCN11A RBM15
STK17A CLNS1A SYNRG NGRN IER5L RSL1D1 ZNF92 GLRX3 EIF3E NCOA5 TOMM7 CADM1 LRPPRC ZNF2 TSLIG3B INTS12 GSTCD DRG2 TBCC BICRAL GNPAT FSAF1 GADD45GIP1 CCDC43 MRPL44
SMIM30 MED1 RPLP2 DCP1A HNRNPU EIF1 RPL23 API5 EIF4G2 TNRC6B KLHL11 DNAJC11 UHMK1 JUNB DRC9 CSDE1 POLR3D SRSF1 HNRNPA1 CBX5 CRY2 ZNF512 TACO1 NIP7 COG8
ADPRS RPS5 PRDX3 SLC38A2 RNF6 DNAJA1 APTX EIF4EBP2 TUBB MRPL48 PRPSAP1 PNRC1 WDR43 TBC1D19 PARK7 MPHOSPH10 MCEE SBNO1 ZNF800 RPL27A AP1G1 MTREX DHX29 CDC6 BPTF
CEP350 SELENOT SLC2A1 POLB TENT5C BCKDHB NOB1 ARL15 TPI1 IQCH AAGAB UBAP2 CEP20 RPS13 LLPH UBA52 PEPD ZNF398 PODNL1 DCAF15 VPS52 RPS18 GLS HSPA5 FSCN1
TPM3 RPS4X TUBA1C SUMF1 PIGL ARL6IP1 DNAJB11 RBM28 PUF60 ELAC1 UQCC6 JMJD1C SEC31A RPL41 AHCTF1 SNX13 ZNF425 RABGGTB SFPQ FAM3C SART1 SDCBP TBL2 FRA10AC1 PHRF1
MED23 TOMM22 FAM133B FTL RFWD3 SINHCAF RPUSD4 SIRAL1 TAS1R1 NOL9 KNTC1 NFU1 SRSF6 RSRP1 PTCD2 MRPS27 SLC25A16 UQCRB C14orf119 MRPL45 GTF2A2 CRLS1 ZSCAN25 MPDU1 LOC100996842
PMAIP1 MYL6 MRPL27 EME1 COA1 COXFA4 ANKRD13C USP42 TRIM52 SF3B1 RAB28 SARAF UQCRH LRRC41 BCL2L13 IVNS1ABP DPY30 COPZ1 LRCH3 TUBD1 RPS6KB1 RCC1L GPATCH4 EIF5 TAOK3
RPL19 FAM227B DTWD1 STXBP3 LUC7L2 IDH3B RBM25 COQ5 RPL27 YWHAE STX16 TOMM6 MORC3 RBSN TRAFD1 ATP1B3 TMEM68 TGS1 SRSF3 SEC24C VMA12 POLDIP2 STX18 RPL35A TTC4
COPS5 ARIH1 NUDT1 MRM2 TPRN SMDT1 INTS8 UBL7 RGS2 TMEM259 UBC ERCC6L2 STIP1 OTUB1 GINS4 CDK12 RPRD2 PFDN2 NIT1 RSBN1L SPRTN EXOC8 MED28 TMED9 MRPS14
ETFA ZNF708 DDX46 LMAN1 CETN3 NCSTN COPA SELENOW SNX17 EIF2B4 EIF4A3 PHKG2 ARID1A ZSCAN9 RPL36AL MGAT2 DHX36 MKLN1 YKT6 ZSWIM3 ACOT8 SRSF5 ASH2L DDIT3 NLE1
MRPS18C HELQ SETD5 UFC1 RHOB PACSIN2 HERPUD1 ZNF397 HNRNPH1 USE1 TGDS ZNF207 TOP3B ZNF830 CCT6B BPGM ECI1 PHB2 G3BP1 WDR91 HSPA9 RNF121 POLG LOC100133315 FYRD1
JPT1 LAP3 CCDC137 RMND5B GNAS ANAPC1 FAF2 EPC1 TMEM128 RBBP6 PNRC2 ZNF143 NSUN4 WASF2 HEATR5A SKP1 CDK13 MED26 NOTCH2NLA SMG8 TAF8 HIC2 SLC35A3 NOTCH2NLC DPH5
GTF3C6 PSMD12 SNRPE EIF4B GPBP1 TIMM44 ZNF878 RFXANK BORCS8 CKS2 ZBTB10 BBS1 ANXA5 PPP2R1A RPL26L1 MRPS35 NGLY1 IPO9 LIN9 KDM1A ZNF622 VMP1 PTRH2 DCTN4 SFT2D3
NCAPH2 LMF2 RIMOC1 RPL22 TERF2IP KARS1 ZBTB45 PNP HSP90AA1 ISCA1 DUSP1 NUS1 GEMIN7 SESN2 BFAR PLK2 RPL10 NUF2 PSMD3 EIF1AD BANF1 EEF1AKMT2 SLC39A10 H2AZ1 RPS20
ZSCAN32 ZNF174 USP15 TM2D3 NDUFA9 AKAP3 XRN1 CAPZA2 RBM12 CPNE1 MRPS34 EME2 ATRIP SEC61G EIF3D ARRDC3 PDCD6 KMT2D TXNDC17 KIAA0753 JRK CCDC134 UBE2Z METTL2A GRIPAP1
ARL14EP PSMB4 ERAL1 HTRA2 PARPBP NUP37 IPO7 MTMR2 BABAM1 ATP5MC2 LYPLAL1 MTCH2 H2AC19 H2AC18 GTF2H2C UFL1 THAP9 GTF2I FASTKD4 TRIP11 PDLIM7 TSPAN4 POLR2L FAU TSEN15
SLX9 FARP2 USP1 RALY CHMP1B PPM1G KIDINS220 TMEM267 IST1 GTF2H2C_2 COPS7B MRPS11 MRPL46 TOR1AIP1 PPP6R1 CASP3 ZNF621 RAD23B C17orf75 RSF1 AAMDC ENO1 TMEM260 ZFAND1 SRP72
POLR1H GTF2H2 DYNC2I2 CHKA THOC1 SELENOF HS2ST1 YTHDC2 HMGB2 PARL UBA2 WDR36 MKRN2 OXA1L ZNF148 LASP1 P4HA1 NOL8 CENPP CCNG1 CARHSP1 CCDC77 MKS1 TAF4 NUP107
PRAG1 ZNF789 ZCCHC10 KLHL20 EIF3G RABGEF1 TCP1 MRPL18 SLX1B SLX1A BOLA2B BOLA2 CPPED1 BLTP3B POLR1F ABTB2 E4F1 VPS72 SDHC KDM5A STYXL1 MIIP IBA57 MRTO4 EMC1
PCNP PPP1R15B CSNK1A1 DNAJC30 BUD23 NMNAT1 LZIC RLF CPSF1 GPX4 DCAF10 ANKRD40 DHX9 GPR107 PAXBP1 SAMD4B MRPS28 INTS15 LRR1 NDUFB3 HYCC2 ERN1 SOCS1 SPNS1 RTN4
